microRNA set: RP11-2B6.3
Species: Homo sapiens
Database: miEAA, NPInter mature

microRNAs (26):
- hsa-miR-503-3p
- hsa-miR-497-3p
- hsa-miR-199b-5p
- hsa-miR-670-5p
- hsa-miR-5688
- hsa-miR-1306-3p
- hsa-miR-409-5p
- hsa-miR-7-2-3p
- hsa-miR-495-3p
- hsa-miR-139-3p
- hsa-miR-3681-3p
- hsa-miR-300
- hsa-miR-381-3p
- hsa-miR-4782-5p
- hsa-miR-532-3p
- hsa-miR-16-1-3p
- hsa-miR-424-5p
- hsa-miR-543
- hsa-miR-195-3p
- hsa-miR-216a-3p
- hsa-miR-125a-3p
- hsa-miR-4295
- hsa-miR-199a-5p
- hsa-miR-219a-5p
- hsa-miR-140-3p
- hsa-miR-15b-5p
